Organism: Homo sapiens
Source: Harmonizome

## positive regulation of endocytic recycling
Any process that activates or increases the frequency, rate or extent of endocytic recycling. (Gene Ontology, GO_2001137)
Genes: EHD1, EHD2, SORL1

## box c/d snorna metabolic process
The chemical reactions and pathways involving box C/D type small nucleolar RNA. (Gene Ontology, GO_0033967)
Genes: FBL

## negative regulation of relaxation of muscle
Any process that stops, prevents or reduces the frequency, rate or extent of relaxation of muscle. (Gene Ontology, GO_1901078)
Genes: PDE4B, PDE4D

## positive regulation of toll-like receptor 4 signaling pathway
Any process that activates or increases the frequency, rate, or extent of toll-like receptor 4 signaling pathway. (Gene Ontology, GO_0034145)
Genes: F2RL1, LBP, LTF, NR1H3, PELI1, TIRAP

## positive regulation of transcription on exit from mitosis
Any process that increases the frequency, rate or extent of transcription as the cell leaves M phase. M phase is the part of the mitotic cell cycle during which mitosis and cytokinesis take place. (Gene Ontology, GO_0007072)
Genes: SIRT7

## positive regulation of ovarian follicle development
Any process that activates or increases the frequency, rate or extent of ovarian follicle development. (Gene Ontology, GO_2000386)
Genes: ZP3

## nucleotide-excision repair, dna duplex unwinding
The unwinding, or local denaturation, of the DNA duplex to create a bubble around the site of the DNA damage. (Gene Ontology, GO_0000717)
Genes: ERCC3

## regulation of eosinophil chemotaxis
Any process that modulates the frequency, rate or extent of eosinophil chemotaxis. (Gene Ontology, GO_2000422)
Genes: IL4

## negative regulation of exo-alpha-sialidase activity
Any process that stops, prevents or reduces the frequency, rate or extent of exo-alpha-sialidase activity. (Gene Ontology, GO_1903016)
Genes: APCS, PTX3

## regulation of transcription involved in anterior/posterior axis specification
Any process that modulates the frequency, rate or extent of transcription that contributes to the specification of the anterior/posterior axis. (Gene Ontology, GO_0044324)
Genes: DDIT3, WNT8A

## positive regulation of transcription involved in g1/s transition of mitotic cell cycle
Any process that activates or increases transcription as part of the G1/S transition of the mitotic cell cycle. (Gene Ontology, GO_0071931)
Genes: ID2, ZPR1

## positive regulation of mitochondrial rna catabolic process
Any process that activates or increases the frequency, rate or extent of the chemical reactions and pathways involving catabolism in the mitochondrion of RNA transcribed from the mitochondrial genome. (Gene Ontology, GO_0000962)
Genes: PNPT1, SUPV3L1

## negative regulation of striated muscle contraction
Any process that stops, prevents, or reduces the frequency, rate or extent of striated muscle contraction. (Gene Ontology, GO_0045988)
Genes: ADORA1, GRK2, ATP1A2, PDE5A, PIK3CG

## regulation of dna strand elongation
Any process that modulates the rate, frequency or extent of DNA strand elongation. DNA strand elongation is the DNA metabolic process in which a DNA strand is synthesized by adding nucleotides to the 3' end of an existing DNA stand. (Gene Ontology, GO_0060382)
Genes: POT1

## positive regulation of phosphatidylcholine biosynthetic process
Any process that activates or increases the frequency, rate or extent of phosphatidylcholine biosynthetic process. (Gene Ontology, GO_2001247)
Genes: ACSL3

## positive regulation of transcription during meiosis
Any process that activates or increases the frequency, rate or extent of transcription during meiosis. (Gene Ontology, GO_0051039)
Genes: BRDT

## positive regulation of glutamate metabolic process
Any process that activates or increases the frequency, rate or extent of glutamate metabolic process. (Gene Ontology, GO_2000213)
Genes: NR1H4

## positive regulation of lipoprotein metabolic process
Any process that activates or increases the frequency, rate or extent of the chemical reactions and pathways involving lipoproteins, any conjugated, water-soluble protein in which the nonprotein group consists of a lipid or lipids. (Gene Ontology, GO_0050747)
Genes: SVIP

## negative regulation of chemokine biosynthetic process
Any process that stops, prevents, or reduces the frequency, rate or extent of the chemical reactions and pathways resulting in the formation of chemokines. (Gene Ontology, GO_0045079)
Genes: ELANE, IL6, SIGIRR

## embryonic heart tube elongation
The developmental growth that results in the increase in length of the embryonic heart tube. The embryonic heart tube is an epithelial tube that will give rise to the mature heart. (Gene Ontology, GO_0036306)
Genes: TBX20

## positive regulation of mammary gland involution
Any process that activates or increases the frequency, rate or extent of mammary gland involution. (Gene Ontology, GO_1903521)
Genes: B4GALT1, BAX, VDR

## nuclear-transcribed mrna catabolic process, non-stop decay
The chemical reactions and pathways resulting in the breakdown of the transcript body of a nuclear-transcribed mRNA that is lacking a stop codon. (Gene Ontology, GO_0070481)
Genes: PELO

## negative regulation of female receptivity
Any process that stops, prevents or reduces the receptiveness of a female to male advances. (Gene Ontology, GO_0007621)
Genes: AVP, AVPR1A, PPP1R1B, THRB

## regulation of cap-independent translational initiation
Any process that modulates the frequency, rate or extent of cap-independent translational initiation. (Gene Ontology, GO_1903677)
Genes: NCK1

## pentose-phosphate shunt, non-oxidative branch
The branch of the pentose-phosphate shunt which does not involve oxidation reactions. It comprises a series of sugar phosphate interconversions, starting with ribulose 5-P and producing fructose 6-P and glyceraldehyde 3-P. (Gene Ontology, GO_0009052)
Genes: RPE, RPIA, SHPK, TKT

## positive regulation of transcription during mitosis
Any process that activates or increases the frequency, rate or extent of transcription during mitosis. (Gene Ontology, GO_0045897)
Genes: SIRT7, TCF7L1, ZNF268

## methylglyoxal catabolic process to d-lactate
The chemical reactions and pathways resulting in the breakdown of methylglyoxal, CH3-CO-CHO, into D-lactate via the intermediate S-lactoyl-glutathione. Glutathione is used in the first step of the pathway and then regenerated in the second step. (Gene Ontology, GO_0019243)
Genes: PARK7

## regulation of chromatin silencing at rdna
Any process that modulates the rate, frequency, or extent of the repression of transcription of ribosomal DNA by altering the structure of chromatin. (Gene Ontology, GO_0061187)
Genes: MACROH2A1, PHF2, PHF8

## negative regulation of phosphatidylinositol biosynthetic process
Any process that decreases the frequency, rate or extent of the chemical reactions and pathways resulting in the formation of phosphatidylinositol. (Gene Ontology, GO_0010512)
Genes: PDGFA, PDGFB

## regulation of inositol-polyphosphate 5-phosphatase activity
Any process that modulates the rate or frequency of inositol-polyphosphate 5-phosphatase activity, the catalysis of the reactions: D-myo-inositol 1,4,5-trisphosphate + H2O = myo-inositol 1,4-bisphosphate + phosphate, and 1D-myo-inositol 1,3,4,5-tetrakisphosphate + H2O = 1D-myo-inositol 1,3,4-trisphosphate + phosphate. (Gene Ontology, GO_0010924)
Genes: PLEK


Collection: GO Biological Process Annotations 2015
